Phenotype: abnormal sporulation resulting in formation of azygotic ascus with more or fewer than four spores
Species: Schizosaccharomyces pombe
Database: PomBase single-locus phenotype annotations
Description: A sporulation phenotype in which azygotic asci that contain more or fewer than four spores form following conjugation, diploid growth, and subsequent azygotic sporulation. Azygotic ascus formation occurs when meiosis takes place within a diploid cell rather than in a zygote produced by sporulation. Zygotes can resume vegetative growth and form colonies of diploid cells if returned to rich media before commitment to meiosis; under nitrogen starvation, diploid cells heterozygous for mating type will undergo azygotic meiosis. Azygotic asci have a characteristic linear morphology resembling that of a single vegetatively growing cell.
Identifier: FYPO:0001893
Synonyms: abnormal sporulation resulting in formation of azygotic asci with more or fewer than four spores; sporulation defects, azygotic asci with more or fewer than four spores
Parent terms: is a abnormal sporulation resulting in formation of ascus with more or fewer than four spores

Genes whose perturbation gives this phenotype (5):
- sgo1 (shugoshin Sgo1): sgo1delta (deletion, microscopy) PMID:16303567
- rec8 (meiotic cohesin complex kleisin subunit Rec8): rec8delta (deletion, microscopy) PMID:16303567
- pms1 (MutL family mismatch-repair protein Pms1): pms1delta (deletion, microscopy) PMID:9258673
- cuf2 (Cu metalloregulatory transcription factor Cuf2): cuf2delta (deletion, microscopy) PMID:22558440
- tht2 (karyogamy protein Tht2): tht2delta (deletion, microscopy) PMID:16303567
